# Acyl chain remodelling of PC

Organism: Rattus norvegicus
Source: Reactome, Enrichment Map gene sets
Note: members projected from human orthologs

Genes (26):
Lpcat1, Lpcat2, Lpcat3, Lpcat4, Mboat2, Pla2g10, Pla2g12a, Pla2g1b, Pla2g2a, Pla2g2d, Pla2g2f, Pla2g3, Pla2g4a, Pla2g4b, Pla2g4c, Pla2g4d, Pla2g4e, Pla2g4f, Pla2g5, Pla2g6, Pla2r1, Plaat3, Plb1, Plbd1, Pnpla8,
Tmem86b

Identifier: R-RNO-1482788.1
